Organism: Homo sapiens
Source: Harmonizome dataset BioGPS Cell Line Gene Expression Profiles
Set type: cell line
Association: gene-cell line associations by differential expression of gene across cell lines
Measurement: gene expression by microarray

High expression (1268):
CHST5, PTCH1, SEC61A2, ZNF839, SLC17A7, SORBS2, IL18RAP, CEND1, PCSK1, MGP, GABBR1, ELP6, ADGRL1, INSL5, RAPGEF2, WDR19, NPTXR, KCTD13, FANCC, WWP2, PENK, ZIM2, TSPYL2, TRAK1, ABCB9,
ZNF276, ITGA10, CCKBR, SHFL, BEAN1, TOM1L2, TBX2, LOC100272216, LOC155060, NFATC4, SEC14L2, ENTPD5, H4C4, MFSD11, SLC6A16, KAZALD1, MAPKBP1, HHLA2, UBQLN4, MAP3K12, AHDC1, EDN3, RGS17, SHOX2, LRRC49,
PCDHGB5, ME3, COL11A1, MTCL2, CELA2B, PRSS53, RUFY2, CDC50B, CDH8, PPEF1, STARD13, NFAT5, TRPM8, TRPM3, DBF4B, ADAM28, STAG3L1, MMP16, GPR173, DCAF13, IFT57, JAM2, DMWD, STK32B, ALDH8A1,
IL18R1, IBTK, FNDC3A, PEG3, ETV3, TUBG2, ZFAND6, BMP6, CHD9, BRF1, COLQ, ATG16L1, PTCD2, CRYGD, PNOC, KIF25, STC1, DTNB, MON2, TRDN, CRH, CA11, KIAA0485, SLC2A11, TRA2A,
FGFR1, SLC26A10P, TGFB3, LIM2, KCNMB4, PGAP1, DIRAS2, ATN1, GRIA2, CLEC11A, FOLR2, CACNA1A, DDR2, ATXN7, TCF7L1, HYAL4, CROCCP3, HGF, SCG2, C1orf54, ZNF500, P3H3, RYR3, ZRSR2, SIX1,
VPS37A, NDRG4, NRN1, RAB4B, IL1RAPL1, LTBP4, MEOX2, FLJ42627, LOC389906, GPATCH8, PHKA2, MYH15, SLC12A9, NPFF, GLI1, CP, MPPED2, SND1-IT1, NPIPB3, FAM107A, LAMA2, BAALC, THBS3, NEBL, CCNL2,
PDS5B, ZNF221, RSU1, LOC730101, GPX7, KIF13A, KIF13B, ANKRD36B, PRKG1, CIT, GNAS, CBX6, ZMYND8, ALDH7A1, CSAD, TNRC6B, LPGAT1, RRS1, RAB3A, FBXW12, RPL37A, CCNL1, BMERB1, MEG3, SIDT2,
LONP2, TULP3, SLC5A3, EGR1, AMMECR1, FHIP2B, FARS2, NUMB, TNC, PPFIBP1, PLCD1, N4BP2L2, SPTSSA, ADSS2, PABPN1, SGSM2, DLG5, MRPL39, RSRP1, PLA2G2D, DCLK2, MAP3K6, ZDHHC17, PTGER4, VGLL4,
SIPA1L1, NACA, LOC399491, ARHGAP17, BCL9, SCARB1, LRRFIP1, EXTL2, PPIEL, GPSM2, KRR1, SH3PXD2A, EEF1AKMT3, SPG7, LXN, HMGCR, ZNF638, PLAG1, CYP3A4, SETD1B, OGG1, SIN3B, AP1G2, FAM193A, SMAD6,
CDC25B, STXBP3, PMS1, MPP2, NOTCH2NLA, EIF4A1, TARBP1, MAPK8IP3, ZZEF1, JAM3, TXNDC15, PNN, ATP9A, TBC1D8, MMUT, RACK1, TMEM80, NBPF10, NDFIP1, TRIB1, SETD5, SMO, CIC, UBQLN2, ZFHX3,
ADPGK, ABL1, CD44, JRK, CRELD2, PPIP5K2, TFB1M, GON4L, FBXL2, PTK7, REV3L, IGF2BP2, PKD1, KTN1, HJURP, SMARCC2, WSB1, MYH11, KNTC1, GOLGA3, GYG1, SLC25A37, VPS45, PILRB, TOB2,
SIX5, RREB1, TM4SF1, PTPA, GLT8D1, PLXNA1, TNFRSF1A, MZF1, YJU2B, SUSD5, MYT1, APMAP, IL1R1, CELSR3, H1-4, GCNT4, NOTCH4, SLC4A8, PCDHA10, CNTLN, APBB3, TNFRSF25, HPD, WFDC8, AQP6,
AQP7, EBLN2, APLNR, FOSB, ANKRD36, PAPPA, GREB1L, CASR, NRG1, RDH16, DGKB, ANK1, ZNF804A, TPPP, EFS, CAND2, DIO3, CDK19, TTLL3, PRLR, PPT2, SCAF4, SNAP25, GABRA5, MUC5B,
SEMA6B, GPR162, IL11RA, DNM3, FER1L4, PIGZ, LINC00597, MED13L, PCDHB13, TRIM66, TBX5, MTMR11, TMEM260, TONSL, APOBEC3F, SELP, SPTLC3, IL12A, NBEA, SCYL3, ABTB2, INKA2, FAN1, MGC12488, TRO,
AMD1, ULK2, MXRA8, ANKMY1, PLCB3, JMJD1C, SERHL2, MYOF, ZNF337, PITPNC1, HECTD4, VWA1, CFDP1, SLC26A6, ATP10A, EMC1, DMPK, KRI1, CHD3, SUPT20H, PCM1, CASP10, ANKRD28, GOLGA8B, NKTR,
ATP8B1, TMEM94, FBXO11, KIFAP3, FKBP11, GOLGA8A, SLC25A22, LIF, POGZ, AUTS2, SNTB2, SYNM, UGGT2, MASP1, SUGP2, PCGF3, AKAP17A, DCUN1D2, KANK1, NPTX1, SREK1, KDM6B, OR1F1, TNPO2, KMT2A,
MTMR9, NFIB, PSD3, RIN1, ZBTB40, ANK2, PNISR, OGA, BRPF1, KLF6, CLCN2, PRR11, POLR1B, TUT4, PLAA, GOLGA4, LOC647070, DLX2, GDI1, ARHGAP5, CIAO3, FAT1, POLI, CACNA2D1, PRCP,
MTM1, RIOX1, MARCHF6, POGLUT2, TMA7, NPAS2, PAGR1, ZFTA, CAPZA1, PIGG, TNS2, NISCH, CES1P1, CUL7, POLQ, EXTL1, MYH2, TUT1, CYP2W1, PCDH1, PDGFRA, TANC2, INO80D, SLC2A9, ART1,
SETBP1, TCAP, LHX2, ERG, PRUNE2, SLC4A3, PRPH, MAP3K19, ZMYND10, PDGFRL, C5AR1, STARD5, KIF26B, COL5A3, PIAS3, LHB, HUNK, GRIP2, MMP17, DCAF16, GLB1L, COL2A1, NR4A2, LGI2, INA,
PMFBP1, PGAP3, CX3CL1, KREMEN2, SLC6A4, SEPTIN4, BARX1, DLK1, LDB1, ZNF767P, PRELID3A, ZNF224, NPAS3, LINC00115, RBM5, GRK5, ARID1A, ZNF205, PDCD6, DTX3, CDADC1, HMBOX1, PCDHB3, FNBP4, CAVIN3,
SNHG3, GTF2H3, ZNF611, ZBTB44, FIP1L1, LIN7B, ACIN1, ZNF721, CPAP, RBM6, LUC7L3, NEMF, PDIA5, SOCS2, LOC100507424, ERN2, TTC28, LETM1, KIF5B, TFAP2A, SH2D4A, RIPK4, LOC100506469, SRRT, GALNT11,
SMOX, PPP2R3B, LUC7L, TBCA, ZSCAN18, RBM4B, NUCB2, ASB7, LAMB2, PNRC1, ZNF562, C5orf15, CLBA1, TIPARP, CLK4, FMO6P, ITGA2B, SUCO, AGO3, PIAS1, COA1, VCPKMT, EPHB4, DELE1, MYBL1,
HNRNPDL, APOBEC2, BTD, RPL17, FGD1, KHDC4, PDE4C, PDE4B, PERP, FCF1, TWIST1, MUS81, GOLGA8H, BTG1, TAF1C, AQR, HOXC6, MEF2A, TNFAIP3, SRRM2, CEP164, CACNA1I, NDUFB8, ZNF160, UBP1,
SRRM1, ADGRA3, TRAF5, HELLS, AKAP8, ITPKC, TTC3, RPL35A, FAM169A, MZT2B, CXXC4, ARHGEF40, NPTX2, ADM2, CCP110, CSGALNACT1, CCL17, VAMP1, TAOK1, UNC5C, WNT2, EXD3, LRRC37A3, VSTM4, HLA-DOB,
EGR3, KLK13, P2RX1, IL13, IL36R, KDM8, EDN2, PRKACG, SYNE3, DUSP26, RGN, SYTL2, LTB4R, GPRASP1, NOCT, PLXNA3, BEGAIN, ASGR2, CDK18, ARHGEF15, GSTM5, SOX5, SLC22A17, PCDHA9, APC2,
LINC00652, NINL, PLEKHA4, SLC9A5, OTUD3, SNORA21, PMS2P2, REM1, AGAP2, ZSCAN5A, CRTC1, MAST2, TMUB2, UGT2B15, CHST10, STOM, B3GNT4, DST, TMEM63A, CSPP1, NPAS1, SSBP2, PODNL1, TRPV6, PPRC1,
RECQL4, MXD3, IRF3, NREP, PPAN, RCE1, SNRNP70, TRAPPC10, PKIG, NOD1, PSMB7, TMEM131, RBM25, DNAJC16, CREBBP, MIA, CARM1, SLC38A2, SNAPC2, P3H4, GP1BB, PBX1, PRRC2C, NSUN5P1, TP53BP1,
GTF2H5, IBA57, UPF3A, AKAP9, GUSBP3, KCNF1, ONECUT2, IFT25, AAK1, NDE1, SERPINH1, ATAT1, ENOSF1, MLF1, RUFY3, CYP1B1, POLR1HASP, EPN1, ENGASE, POM121, ALPK1, TUG1, CPNE7, ATP2A2, USP34,
SRSF5, NCAM2, KAT2A, FUT7, COX6A2, LRP6, PRRC2A, RPL34, HSPG2, APLP1, LPAR1, PRMT3, PTPRO, DNAJB14, DGKD, PKD1P1, SRSF4, PRX, SS18L1, HOXC4, HGSNAT, CKAP4, CNTNAP1, RALA, CCDC9,
HERC4, PGAP4, AHR, PBX3, MED13, CLDN5, DAPP1, INTS6, PHF21A, MPPE1, PRKX, KIR3DX1, VRTN, PPP6R2, DCAKD, ETV1, PDE4A, CCNT1, CYP2A6, HAP1, CYP24A1, HOXA7, DRC11, ZNF75D, FGF1,
MAP2, SERPINA3, NOX5, SMAD9, RFPL3, LAMC3, CTRC, UCN, ADCYAP1R1, ABCC2, TMEM59L, DEPDC5, KIF5C, KCNQ2, SMARCD3, PRKCH, TNK2, MIER2, STX2, LOC729164, TLR3, CTSO, ANKRD2, PPWD1, ATRX,
RBFOX2, RLF, R3HDM2, SP3, ROBO1, ZC3H7B, SFI1, C1RL, SFSWAP, TCF7L2, SIL1, INSR, RHBDD3, TRMT1, OTOR, ZIC1, NAB1, IDH3G, CNGB1, SPN, B4GALT7, SPEN, SCFD1, SPDEF, HOXC8,
IFT74, KIF14, FAM193B, DOCK1, TENT5A, GGNBP2, LZTR1, USP12, DZIP3, ZNF587, HFE, GTF2H2B, NME4, LIN37, PADI1, ZFC3H1, MID1, RPRD2, CCDC106, SPATA20, EXOG, DSTNP2, PPAT, HAUS2, PDGFB,
SEC31B, ACADS, GTSE1, ADAMTS8, S100A4, DCLRE1C, PGGHG, ARHGEF1, APOL2, SCAF11, CHD8, EGR4, PCDHB12, TRIM3, NFATC2IP, ISYNA1, AMPD2, TRPC1, STK11, PCCA, URB1, SACS, GLG1, DAB2, HERC2,
XRCC2, C2orf68, RSRC1, SDC4, REEP2, TAF6, SASH1, RWDD2B, PTPN21, PARP3, MRTFB, LIPA, KRT31, CLU, GPR3, ILF3, PRPF40A, HOXC10, TMEM143, NCOA3, OSBPL8, S1PR4, CUEDC1, ABCA11P, UNC13A,
CACNA1S, CFAP410, HYMAI, FUT2, PDE4D, IGLL1, ATF6B, CHRNA3, SNED1, PRRX1, HHIPL2, GPD1, S100A1, DYNC2H1, TNS4, SFTPB, RCBTB2, SULT4A1, CRLF1, SLC12A6, OPLAH, KCND1, DZANK1, MGAT3, SLC16A5,
RTN2, CLOCK, CNPY4, PLBD1, SNAI2, RBBP6, LMF1, SCMH1, IFT27, FKSG49, CXXC1, TUBB2B, ARHGEF9, FAM149A, HNRNPR, GFOD2, PYY2, SLC35D1, CSTF2T, HIPK2, COQ2, GNL2, PCYT1B, FBRS, LRTM1,
ACADVL, RPS4X, LILRB3, HNRNPH3, RABL6, BTAF1, SESN1, EMID1, RSRC2, INPP5E, KHDRBS1, NKX3-1, ROCK2, USP48, ZNF516, TTC17, USP16, MAGED1, OR10H1, RAD54B, EP300, C1R, PTBP2, IL3RA, DSTN,
LOC254896, HSPA6, ZMYM2, METTL3, RAB8B, CD209, PIP4K2B, GOLGA2P5, ODR4, FUZ, PNMA3, SRSF7, LMAN2L, PCBP4, MYO1C, RBM15B, PELP1, ARGLU1, MUC3A, PCDHB6, RALGAPA1, DICER1, CHD5, TECPR2, IPO9,
RPS24, BICRA, GSAP, DNASE1L3, CLASP2, USP7, DIP2A, ZNF44, CTBP2, NAB2, ATP8B2, PDE8A, ZXDC, CAT, NCOR2, APP, MARK2, SIGLEC7, THAP3, OLA1, PLCH1, NQO1, RPL18, SMIM8, SERPING1,
GPR153, B4GALNT1, XIST, GPR19, FGF18, PRDM14, TBC1D8B, CA14, ARHGAP32, KLRK1, FOXL2, OR10H3, CEACAM3, UBA7, CLDN15, AHCYL2, ZNF467, EFNB3, HCFC1R1, NCR2, SSBP1, APOC4, TRAF2, H1-6, TIA1,
PHF1, SEC16A, MYL10, LMNA, USP47, SAT1, DNMBP, SLC25A16, POLR2J4, SYMPK, SOCS6, SNHG14, SOX9, CEP152, ATG14, HMGXB4, RBFA, ZNF609, ALG13, RAB3IL1, SLC38A6, HNRNPA3, OGT, MTRF1, DND1,
MPHOSPH8, HYAL2, VPS16, ESPL1, SHC1, NUFIP1, ACACB, ARHGAP33, SPAG7, ZNF692, CRYZL1, CEBPE, PSME2, RIPPLY3, PLD2, LUC7L2, MAGEH1, IER2, RANBP3, ALOX15B, DIDO1, DZIP1, CREBZF, AMELY, METAP2,
TUSC3, TMEM212, CENPE, CAMLG, ENTPD4, PLCB4, SCARA3, ZNF335, HMGXB3, SF3B1, NEAT1, TYK2, NSUN5P2, SLC9A1, SPATS2L, ZMYM5, SLC4A1, CLASRP, TARDBP, C1QL1, TAF1D, MEGF8, GRPR, NR4A3, SECISBP2,
HLTF, FAM86C1P, FBXO2, AMT, SLC47A1, EVC, EBI3, MERTK, ABCC6, SCRG1, IGL, CNTFR, PRODH, PTGER1, DYNC1LI2, JAG1, IFT81, IQSEC3, ITFG2, RBM4, NTRK3, AMN, BHLHE41, NAA16, MOGS,
SIRT3, FASTK, HDAC6, IKBKE, SLC4A7, HMGB1, TTC31, TXNRD3, BMX, BCORL1, HECW1, RPS11, FAF2, NAP1L1, NNAT, XPC, ASAP3, IL1R2, CLN6, SEC61B, CDC42BPA, ARFGAP1, CHKB, FUT5, CROCC,
KDELR3, NR2C1, STX16, NCAPG, EIF2AK2, ZNF292, DALRD3, TROAP, GNA12, MED1, TPT1, AAAS, SAFB2, RHO, SLC28A1, APOBEC3C, HNRNPA1, VRK2, ACSF2, COL11A2, MDN1, TPM2, HOXA6, P2RX3, BFSP1,
SF3B4, ZMYM4, OPHN1, BTNL3, ZFHX2, PPT1, FUBP1, ADI1, MINK1, MICAL1, SRSF11, SVIL, CBX5, AKAP11, ABCA1, MMP19, PLSCR3, PDE3B, DLC1, CD22, PLXDC1, MTCL1, PKN2, CEP43, MRPS10,
IFI30, FANCL, BAMBI, TRIM45, IFT122, RGS12, IFIT1, SPINK4, ALPG, NR6A1, RPAIN, CYP26B1, UNC93B1, CDO1, TRPM4, TBXAS1, CENPT, TMCO6, FRY, STMN1, HDAC5, CLSTN1, WLS, PAXBP1, MAP3K2,
RPS13, OAT, NEK3, NR5A1, RAD54L2, HIBCH, IL17RA, RCOR3, EIF3E, PRNP, USP13, TUBB2A, MSANTD2, TASL, TBX1, ZMYM1, MFSD12, PRELID3B, APLP2, SH3BGRL3, FXYD7, MTHFD1, KMT5B, VAX2, SH3BP5,
SLK, AP3B1, DGLUCY, QRICH1, ANKRD12, RNF103, C11orf24, ITM2C, CEP192, CC2D2B, TCF25, FBXO42, WDR62, MAPK1IP1L, EPHA5, CDH15, HAB1, FAM131B

Low expression (694):
SLC4A1AP, ALAS1, GDE1, C8orf33, SNF8, PGK1, ATP6V0D1, RAB21, SF3B5, COG5, GAB2, LCMT2, SELENOT, NEK7, CAPZA2, SSNA1, ATP1A1, SERP1, PPIF, PRCC, SMS, PDLIM5, SEPHS2, ARPC5, PPP3CA,
TAGLN2, EDC3, RHEB, RNF10, GPKOW, BMAL1, TUBA4A, ITPRID2, TIMCC, TARS2, PARG, KRT10, BHLHE40, RPLP1, COASY, PSMA7, PSMC3, NFIL3, CTSC, TMOD3, LYSET, MRPS12, GCLC, EIF6, FTL,
KLHL7, POLR2D, GLUD2, TPMT, TMEM33, MEIS1, PGRMC1, MAPK14, JTB, RAB5IF, PCCB, RPS5, PSEN1, MAP1LC3B, SYNJ1, ISCA1, CDV3, NUDT21, PI4K2A, PUF60, MFAP1, MCTS1, SNX2, NMD3, PPP1R7,
ATP6V0B, C6orf62, SAP30L, CD58, ZBED4, DR1, UBE2E1, PEF1, UMPS, KPNA6, TSPAN3, MINDY2, RBMS1, DDX19A, NME7, OAZ1, CSRP1, HCCS, RTCB, MKLN1, LAMTOR5, MAPKAP1, PMAIP1, MGAT4B, ARF1,
RAB29, TAOK3, RITA1, DHCR24, UQCRC1, CTSV, LMBRD1, SLC25A46, ATP6V1E1, CREG1, C1GALT1, COMMD10, UBXN2B, MRPS7, PGD, COMMD9, HMGB3P1, UXT, RAP1B, GLB1, SUPT4H1, CRYL1, BUD31, FYCO1, PHC2,
SARS1, RHOA, GLE1, ALDOA, NDUFS8, STK17A, TRIB3, VAMP7, FDFT1, SURF1, IFRD1, CLTB, PAWR, ENSA, RCAN3, RUBCN, LEPROTL1, MPDU1, IRAK1, HIGD1A, TTLL7, TMEM230, ATP13A3, PSMB3, DNAJC7,
OXR1, SNX17, PSMD7, AAMP, TPD52L2, ERI3, DHCR7, ANXA11, ATOX1, ATG101, TMEM115, RFC2, GOLPH3L, NHERF1, RTF2, MOAP1, BET1L, TACO1, ACLY, TNIP1, UBE2M, SHMT2, PELO, OGFOD1, BMI1,
APEH, ATP1B1, PTP4A2, NOC4L, ILF2, PPP1CA, NDUFS7, ATP6V1H, RAE1, SIAH2, MCUB, SQOR, PDLIM1, LSM3, FDX1, TOLLIP, PPP2R3C, FIS1, PSPH, RPL8, NDUFC2, AGPS, CDK17, USP20, UBAC1,
MAPK1, TDRD7, NDRG1, NDUFV1, ADNP, STIP1, ZNHIT1, FDPS, ZNF552, PDAP1, SCAMP3, CLN3, CDK4, BPGM, GRHL2, CIAPIN1, UBAP1, CCDC28A, PEX2, MRPL13, NAT1, ARHGEF18, COQ4, ZFAND3, CAP2,
GABARAPL2, ELP5, LAP3, DNAJB6, PRMT5, NUBPL, CYP51A1, NANS, AFF1, STARD7, RRAS2, STOML2, PSME3, PEX19, FBXW11, PRPF18, BRAP, POLR2E, RDH14, HINT1, HIRIP3, TAB2, DEXI, FAHD2A, WDR26,
PPP3R1, GMCL1, UBE2L3, NBL1, RND3, LITAF, DDA1, METTL18, CCDC91, ATG5, CHCHD2, ANXA1, ERMP1, CEBPG, SNRNP25, MAP2K1, NDUFS6, LSM4, DEAF1, PSMA5, YKT6, APOM, GPX1, PSMD2, UBB,
EYA1, AP2M1, COX8A, MED28, UBE2H, BRD7, LRRC8B, DRD5, GET3, AP3S2, PALS2, RASSF2, PIK3CB, SLC30A1, VPS26C, PEA15, MRPL11, POLE3, DNAJB9, CLEC1B, TIMM13, LAMB1, TRAPPC14, ACSL4, ATP6V1B2,
POLR3C, SRSF9, GPS1, DDAH1, AHCY, PPID, SMARCA2, ZNHIT6, RHOBTB1, LSM2, EFL1, ABCF2, PLEKHA5, ARL6IP5, NDUFB5, LGALS3, OAZ2, NUP42, ZNHIT3, ABRAXAS2, ETF1, UBE2E3, COX5A, TPD52, OPTN,
ACTR1A, TMEM38B, MOSPD1, VAPA, INSIG1, NEU1, CAPN7, CD55, SLC48A1, BID, TNFRSF21, SENP3, RNF114, PRKAB1, PPP4C, FADD, ITGA3, SEC23B, COMMD8, AP2S1, AP1G1, SNRNP40, STX8, SOS2, LACTB2,
CAPRIN1, HACD3, POLR2K, HIRA, RBBP5, SOD2, RPS2, MEIS3P1, MYO10, EIF5, AKR7A2, RAP1A, NFKB1, INAVA, PTPN3, CD46, MICB, TUSC2, TTC1, ANKS1A, DCTD, BECN1, DNAJC6, NABP2, NRBF2,
ANKRD46, NUDT4, SUMO3, SPINK2, SLC25A5, REPIN1, COX10, TRIM32, ZFYVE21, WDR46, HLA-B, SPARCL1, CNNM3, ARRB1, SUCLG1, SOWAHC, UBE2J1, PPP1R3D, MTMR14, SNRK, POP4, EZR, SCO2, IFITM2, DSG2,
SLC19A2, RPL41, MRPS18A, PAK2, LAIR1, MACROH2A1, RPRD1A, CCDC22, HSPA14, OCEL1, CMAS, CANX, ASTE1, RNF113A, ATP2B1, ANXA7, CFAP20, RASSF4, MAPK9, ATP5MC2, DCTN5, ZNF267, SHMT1, SZRD1, GHITM,
DPYSL4, TSR2, G3BP2, SMYD3, CD2AP, MRPL46, NAPA, GSTT2, SSUH2, CCT7, ID2, CYB5R4, CYP2J2, C5orf22, CSNK1D, CDC42SE1, BMPR1B, BZW1, ARL8B, TBC1D15, FNTB, MRS2, TJP2, MAPRE1, PIN1,
GCA, ATP6V1D, MLXIP, RMND5B, RASL10A, ANKHD1, CCT4, ACTN3, AREL1, SFMBT1, RBM22, MRPS11, DAZAP2, ZDHHC4, PRUNE1, MOB1A, ETFA, UBE2D3, FN3KRP, PCTP, RALB, LSM5, LRRC59, DLD, PSMD8,
NELFB, TNFAIP1, OR2J3, RRAGC, NR3C1, TTC27, COPS8, WBP2, WTAP, TNS3, UBE2D2, DDRGK1, ISOC1, ZNF227, POLD2, NRAS, SGPP1, BPIFA1, DKFZP586I1420, WIPI2, ITGAE, AGFG1, GNAI1, AGBL5, WDR48,
HPCAL1, SCML1, NDUFB7, PIP4K2C, TMEM97, YIPF6, ARAF, PEPD, SEC24C, ZZZ3, SNX6, TXNIP, NPR3, RPS6KA6, COPZ1, RCAN1, MARCKS, TRIM68, FH, AGA, CAV1, GDF11, VTI1B, EFNA4, NDUFS2,
SLC3A2, RPA2, STAU1, GALE, RRP12, AVL9, STAT5A, REXO2, EPAS1, FAM50B, PTPRK, PIK3R5, TCP11L1, PLSCR1, MRPS28, KLHL12, TMEM160, EFCAB11, GUCY1B2, KIF1B, HTRA2, NAGK, RETREG3, GTF2E1, FYN,
PSMF1, NUS1P3, C9orf78, POLR2G, ENO2, CHMP3, ENO1, MKKS, ZHX2, ATP2B2, ZSCAN16, PTDSS1, KATNA1, SMPD3, TMEM50B, IMP3, LONP1, VEZF1, YBX1, PCBP1, ZNF215, CYREN, PCMT1, NDUFS4, TGFBR2,
PCLO, GSR, PREPL, UBE2W, ATP6V1A, PARVA, ADCK2, XRCC5, CNIH4, FNBP1L, NUAK1, UCHL5, EGLN1, F11R, QRSL1, MET, ABCC9, IFITM3, CDK5RAP1, BCL2L13, PFN1, SSRP1, PLEKHB2, CAB39, BAG1,
ACAT2, GAREM1, PREB, COMMD4, EPS8, UGT8, SEC61G, PPIE, EOLA1, HSPA8, RFC1, GSTM3, GTF3C4, VAMP3, RAD23B, UBXN6, CDC14B, BCAP29, RANGAP1, PNP, NXT2, OSBPL11, NELFE, OR2W1, CRKL,
USP25, ZNF324, SAYSD1, CHIC2, RNF14, CDC42EP3, STK17B, CISD1, MYO1B, RAI14, ZNF282, CAV2, TMED2, CAMK1D, APBB2, TPI1, RPS14, TOMM22, RAB5C, EIF3J, SCD, RNF141, TPSG1, GARS1, CHCHD3,
SEPTIN11, SYNGR2, HLA-F, LAMTOR2, FZD7, CHMP2B, MICALL1, TMED5, LMO4, POLR2I, MSMO1, MAP2K5, PCDHGB6, YIPF5, KIF3B, EPRS1, MANSC1, DCLRE1A, ERP29, PDXK, TSN, CRIPT, PXMP2, GOLGA7, CLIC4,
PALS1, HLA-G, MYCBP, TRRAP, ATP6V0E2, KPNA4, NDRG2, STX7, CLIC1, DUSP11, CACNA1E, SELENOF, POR, GPX4, ATF1, SPTLC2, KLHL35, CCNJ, IRS2

Gene list: A204
